Organism: Homo sapiens
Source: Enrichr library ARCHS4 Kinases Coexp
Set type: genes whose expression correlates most with the named gene across public RNA-seq samples
Resource: http://amp.pharm.mssm.edu/archs4

Genes (299):
ANAPC2, TLR2, LILRB4, TNFRSF1B, GRB2, KDM6B, LILRB1, PKN1, SLC15A3, FPGS, CEBPD, MOB3C, GNA15, MAP2K3, BCL2A1, FERMT3, GADD45B, LILRB3, EMILIN2, SQOR, TNF, PPIF, RGCC, HLX, CXCL2,
ADORA2A, AKAP17A, EHD1, ITGAX, IRF5, FCGRT, CLASRP, ARHGAP4, PIK3AP1, RAB20, MYO1G, LILRB2, SCAF1, KCNQ1, CEBPB, ICAM1, RAPGEF1, NINJ1, SERPINB2, KLF13, STXBP2, AMPD3, TRAF3, IL15RA, CXCL3,
PPAN-P2RY11, CD83, NUCB1, TNIP1, CHMP4B, HCK, TYK2, GPR132, IRAK1, DUSP2, SART1, ARID5A, KCNN4, TAP1, PPP6R1, AXIN1, CDC37, HELZ2, PFKFB3, TFE3, SLC49A3, CXCL8, MSC, NFKB1, SOCS1,
SPI1, IFI30, RAB5C, TNFRSF14, GAA, HDAC10, INSIG1, IL10, GRINA, RNF19B, ELL, SIGLEC1, PNPLA6, PLEKHM2, HLA-B, ABCD1, VAV1, NOD2, EPOP, FZR1, SIGLEC9, IFIH1, SLC43A2, BATF, NCF1C,
EML3, MGAT1, CYBA, ZBTB7B, TRAF1, VAC14, ETS2, TICAM1, CYTH1, TLNRD1, FURIN, PLAUR, SPHK1, SNX8, AP5Z1, C5AR1, STX11, BCL3, CCL3L3, RFTN1, C1QA, B4GALT5, PSAP, IRAK2, DPP7,
NRROS, GNB2, MCL1, CRTC2, SH3BP1, ZNF710, ANXA11, GRK2, CSRNP1, EFHD2, CH507-9B2.1, FTL, USF2, FLII, SLC43A3, SOCS3, IRF7, TNFAIP3, KHNYN, PTPN1, MYO9B, TCIRG1, LITAF, DTX2, MED15,
CTSL, UPF1, GPR84, IL27, LAMP1, TAP2, RPS6KA1, SZRD1, TOM1, AP1B1, USP12, PLEKHO2, GRAMD1A, STAT5A, ELK1, ARAP1, DNM2, FBRS, REXO1, PIK3R5, ARHGDIA, N4BP1, TMEM127, CD68, MNMIP1,
SDF4, ABHD16B, VPS37C, TNFSF9, METRNL, PTPN6, ARHGAP27, PILRA, IER3, LGALS9, PARP10, SPSB1, IL10RA, FMNL1, MAN2B1, FFAR3, PLEKHO1, ATF3, MAFK, ATP13A1, TNFRSF4, RP1-47A17.1, STK40, LCP2, SLC2A6,
PPP1R12C, FBXW5, PARP12, TRADD, CTDP1, IL1RN, ARHGEF2, XAB2, FTH1, KLF16, FLVCR2, ZNF787, STAT6, UBALD2, ACOD1, CCR1, OSCAR, AP5B1, CLCN7, APH1A, PML, RELA, VASP, GNAI2, RELB,
CREG1, RHOG, CD274, SIRPA, SHKBP1, PLK3, ITGB2, GAK, SH2B2, TNFAIP2, CAPN15, RHOT2, DRAM1, UNC93B1, TNIP3, TYROBP, SRC, NIPAL4, CTSZ, RASSF5, PRMT2IP, PTGS2, CSK, MAFG, RAB35,
HLA-DRB1, JUNB, TNIP2, CCRL2, CXCL16, PDGFB, TRIP10, GMIP, EHBP1L1, PRKCD, KDM5C, GBP2, MMP19, IL1B, FOSL2, HLA-A, DOT1L, TRPM2, CD40, SLAMF7, MAPKAPK2, TYMP, OGFR, TMEM259, DUSP5,
ZNF316, CCR5, RELT, PFKL, ZNF598, HCAR2, TGFB1, SBNO2, TRABD, CD4, ADAM8, IL4I1, TRIM25, SOD2, ZC3H12A, PLEK, MAP3K11, ZNF865, CTSD, LYN, GRN, NFKBIE, PPP1R18, LAPTM5

Gene list: PIM3 human kinase ARCHS4 coexpression
